Organism: Homo sapiens
Source: miEAA, miRWalk GO mature

microRNAs (15):
hsa-miR-30c-5p hsa-miR-101-3p hsa-miR-155-5p hsa-miR-335-5p hsa-miR-211-5p hsa-miR-16-5p hsa-miR-122-5p hsa-miR-221-3p hsa-miR-26b-5p hsa-miR-124-3p hsa-let-7a-5p hsa-miR-194-5p hsa-miR-615-3p hsa-miR-652-3p hsa-miR-142-3p

microRNA set: GO0021799 cerebral cortex radially oriented cell migration
